Organism: Caenorhabditis elegans
Source: WormEnrichr library Coexpression Predicted GO Biological Process 2018
Set type: genes predicted for the term from their co-expression with genes already linked to it

Genes (199):
aagr-1, aagr-2, aat-4, aat-6, abce-1, abhd-3.2, abt-4, AC3.5, acl-7, acox-1.4, acs-1, act-1, act-5, adt-2, ahcy-1, aldo-1, alp-1, amt-4, apy-1, aqp-7, asb-2, asg-2, asp-1, asp-2, asp-3,
asp-5, atad-3, atp-2, atp-5, B0303.11, bas-1, bcat-1, bckd-1A, bckd-1B, bre-3, C01B10.3, C18B2.5, C31H5.6, C34C12.8, C45E5.1, catp-7, cept-1, cnnm-2, col-42, coq-1, coq-5, coq-8, cox-15, cpl-1, cpna-1,
cpr-4, cpr-5, cri-3, csq-1, ctsa-1.2, ctsa-2, ctsa-3.1, cyc-1, dhcr-24, dpyd-1, ech-5, ech-7, eelo-2, elo-1, elo-2, elo-3, elo-5, elo-6, erm-1, etfa-1, F09E5.3, F32H5.1, F35C8.5, F56F10.1, fars-1,
fbp-1, fce-1, folt-2, fshr-1, fum-1, gas-1, gba-1, gcp-2.1, gly-5, gmps-1, got-1.2, got-2.2, gpd-2, gpd-3, grd-5, gsy-1, gta-1, haao-1, hach-1, haf-4, haf-9, har-1, hpd-1, hphd-1, hsp-6,
hsp-60, hxk-2, K12H4.7, kat-1, ldp-1, let-754, lev-11, lipl-5, ltah-1.2, mans-2, mdh-1, mdh-2, men-1, mev-1, mlc-1, mlc-2, mppa-1, mppb-1, mrps-15, mup-2, mxl-3, nduf-9, ndus-8, nhx-2, nhx-8,
nkb-3, nspg-6, nuo-5, oatr-1, pas-1, pas-7, pcp-1, pcp-2, pcp-3, pcp-4, pept-1, pfn-2, pgk-1, pgm-1, pgp-3, phb-1, phb-2, pmt-1, pmt-2, prdh-1, pyk-1, pyp-1, R07E3.1, R102.4, rack-1,
rhr-1, rpl-8, rpl-9, rps-4, rps-5, rps-8, rpsa-1, sdha-1, sec-23, sgt-1, slc-36.2, smp-2, spg-7, spl-1, sptl-1, srdh-1, strt-10, T16G12.1, T25B9.9, tdo-2, tmem-135, tnt-2, tomm-40, tpi-1, trak-1,
tsn-1, tufm-1, tufm-2, uba-5, ucr-1, unc-27, vha-12, vha-16, vha-20, vha-4, vha-5, vha-6, W03D8.8, wah-1, wars-1, Y16B4A.2, Y22D7AL.10, Y32F6A.4, Y47G6A.19, Y50D4B.4, Y7A5A.1, ZC434.9, zip-3, zipt-13

Gene list: branched-chain amino acid catabolic process (GO:0009083)
